Disease: hereditary spastic paraplegia 45
Species: Mus musculus
Database: Alliance of Genome Resources disease annotations
Description: A hereditary spastic paraplegia that has material basis in mutation in the NT5C2 gene on chromosome 10q24.
Identifier: DOID:0110797
Synonyms: autosomal recessive spastic paraplegia 45; autosomal recessive spastic paraplegia type 45; autosomal recessive spastic paraplegia type 65; SPG45; SPG65
Parent terms: is a autosomal recessive disease; is a hereditary spastic paraplegia
Evidence codes: IEA electronic annotation

Associated genes (1):
- Nt5c2 (5'-nucleotidase, cytosolic II): implicated via orthology, IEA based on NT5C2 (Hsa)
